Structure: dorsal aorta endothelium
Species: Mus musculus
Database: Alliance of Genome Resources curated wild-type expression
Identifier: EMAPA:38199
Parent terms: is a arterial system endothelium; part of dorsal aorta
Aspect: anatomical structure

Genes expressed here (28):
- Notch1 (notch 1): (TS13, RNA in situ) PMID:25830332; (TS15, RNA in situ) PMID:25830332
- Mmp17 (matrix metallopeptidase 17): (TS22, knock-in reporter) PMID:28926609
- Atoh8 (atonal bHLH transcription factor 8): (TS22, knock-in reporter) PMID:25578518
- Spn (sialophorin): (TS15, immunohistochemistry) PMID:34910918; (TS17, immunohistochemistry) PMID:37047400
- Tal1 (T cell acute lymphocytic leukemia 1): (TS17, immunohistochemistry) PMID:37047400; (TS15, immunohistochemistry) PMID:37047400
- Tab2 (TGF-beta activated kinase 1/MAP3K7 binding protein 2): (TS20, immunohistochemistry) PMID:12433684; (TS18, immunohistochemistry) PMID:12433684
- Acvrl1 (activin A receptor, type II-like 1): (TS19, knock-in reporter) PMID:12970115
- Osmr (oncostatin M receptor): (TS19, RNA in situ) PMID:12049776
- Pbx1 (pre B cell leukemia homeobox 1): (TS19, immunohistochemistry) PMID:11468159
- Cdh5 (cadherin 5): (TS15, immunohistochemistry) PMID:25084151; (TS15, immunohistochemistry) PMID:34910918
- Runx1 (runt related transcription factor 1): (TS15, immunohistochemistry) PMID:34910918
- Ptprb (protein tyrosine phosphatase receptor type B): (TS17, knock-in reporter) PMID:17360632
- Dll4 (delta like canonical Notch ligand 4): (TS15, immunohistochemistry) PMID:34910918
- Sox17 (SRY (sex determining region Y)-box 17): (TS13, immunohistochemistry) PMID:23824574
- Cd34 (CD34 antigen): (TS16, immunohistochemistry) PMID:37047400; (TS17, immunohistochemistry) PMID:37047400
- Hey1 (hairy/enhancer-of-split related with YRPW motif 1): (TS15, RNA in situ) PMID:25830332; (TS13, RNA in situ) PMID:25830332
- Mir126a (microRNA 126a): (TS13, RNA in situ) PMID:18694565; (TS17, RNA in situ) PMID:18694565
- Abhd2 (abhydrolase domain containing 2): (TS19, knock-in reporter) PMID:15721306; (TS21, knock-in reporter) PMID:15721306; 1 more
- Egfl7 (EGF-like domain 7): (TS17, RNA in situ) PMID:14592969; (TS17, RNA in situ) PMID:18694565; 1 more
- Tmsb4x (thymosin, beta 4, X chromosome): (TS15, RNA in situ) PMID:8634336
- Pecam1 (platelet/endothelial cell adhesion molecule 1): (TS15, immunohistochemistry) PMID:26884322; (TS15, immunohistochemistry) PMID:9137078; 8 more
- Mecom (MDS1 and EVI1 complex locus): (TS17, knock-in reporter) PMID:36104564
- Tec (tec protein tyrosine kinase): (TS19, RNA in situ) PMID:9419413
- Kdr (kinase insert domain protein receptor): (TS17, RNA in situ) PMID:14592969
- Emcn (endomucin): (TS17, immunohistochemistry) PMID:11554756
- Edn1 (endothelin 1): (TS17, RNA in situ) PMID:9649553
- Notch4 (notch 4): (TS15, RNA in situ) PMID:25830332; (TS13, RNA in situ) PMID:25830332
- Plcg1 (phospholipase C, gamma 1): (TS15, knock-in reporter) PMID:11744703
